Organism: Caenorhabditis elegans
Source: WormBase anatomy annotations

Genes expressed here (9):
- pes-1 (Forkhead box protein pes-1): WBPaper00001926
- ref-1 (Regulator of fusion ref-1): WBPaper00027000
- ceh-36 (Homeobox protein ceh-36): WBPaper00037739
- nhr-2 (Nuclear hormone receptor family member nhr-2): uncertain, WBPaper00002779
- hlh-2 (Helix-loop-helix protein hlh-2): WBPaper00002826
- egl-18 (Putative transcription factor egl-18): WBPaper00004833
- hcp-3 (Histone H3-like centromeric protein hcp-3): uncertain, WBPaper00005281
- elt-6 (Transcription factor elt-6): WBPaper00004833
- pha-4 (Defective pharyngeal development protein 4): WBPaper00040986; WBPaper00031983

Genes expressed here: WBPaper00040986 (17):
- ceh-21 (Homeobox protein ceh-21)
- madf-10 (MADF domain-containing protein)
- cnd-1 (Neurogenic differentiation factor 1)
- sup-37 (C2H2-type domain-containing protein)
- B0310.2 (C2H2-type domain-containing protein;Putative zinc finger protein B0310.2)
- egl-27 (Egg-laying defective protein 27;GATA-type domain-containing protein)
- isw-1 (Chromatin-remodeling complex ATPase chain isw-1)
- die-1 (C2H2-type domain-containing protein)
- C25D7.10 (TPT domain-containing protein)
- nfyb-1 (Nuclear transcription factor Y subunit nfyb-1)
- hlh-3 (Helix-loop-helix protein 3)
- sdz-28 (BTB domain-containing protein)
- lin-26 (Transcription factor lin-26)
- lsy-27 (Zinc finger protein lsy-27)
- pbrm-1 (Bromo domain-containing protein;HMG box domain-containing protein)
- attf-4 (AT hook-containing protein attf-4)
- myrf-2 (Myelin regulatory factor homolog 2, N-terminal)

Structure: ABaraappa
embryonic cell
Identifier: WBbt:0005978
Parent terms: is a embryonic cell
